Organism: Homo sapiens
Source: Gene Ontology annotations
Aspect: biological process
Evidence codes: IMP mutant phenotype

Genes annotated directly (1):
- NPHP3 (nephrocystin 3): involved in, IMP PMID:18371931

GO term: determination of stomach left/right asymmetry
Determination of the asymmetric location of the stomach with respect to the left and right halves of the organism.
Identifier: GO:0071909
Parent terms: is a determination of digestive tract left/right asymmetry; part of stomach development
